MP_ABNORMAL_ENERGY_HOMEOSTASIS
Mus musculus, MSigDB 2026.2.Mm, Mammalian Phenotype Ontology

any anomaly in the process involved in the balance between food intake (energy input) and energy expenditure

Exact source: MP:0005448

Members (309):
2010003K11Rik, Abcg1, Abhd11, Abhd6, Acacb, Acer1, Acot11, Acot13, Adam29, Adcy3, Adgra1, Adig, Adipoq, Adipor1, Adipor2, Adra1b, Aebp1, Agrp, Agtr2, Ahnak, Ahsg, Aida, Ak1, Akap9, Akr1b7,
Akt1, Akt2, Alkal2, Alkbh7, Ank2, Ankrd26, Apoc3, Apol6, Arhgef11, Arid5b, Arrdc3, Arv1, Atp10a, Atp5if1, Bbs12, Bcat2, Bco1, Becn2, Bmal1, Bscl2, C1ql4, C1qtnf1, C1qtnf2, C2cd5, C3,
Cacna1b, Cacna1g, Camkk2, Cartpt, Cav1, Cbl, Ccar2, Ccdc198, Ccdc7a, Ccdc92, Cckbr, Ccl2, Ccny, Ceacam2, Cebpa, Cers6, Ces1g, Chchd4, Cidec, Clock, Clstn3, Cnot3, Cnot6l, Cnpy2, Cnr1,
Col1a1, Col5a3, Cpe, Crbn, Creb3, Crebbp, Crtc1, Crtc3, Csf2, Ctf1, Cyp4x1, Cyth3, Dcaf11, Ddit3, Dgat1, Dip2a, Dnajc30, Dnmt3a, Dusp1, Eepd1, Epm2a, Eprs1, Esr1, Esrra, Fabp2,
Fabp5, Fbn1, Ffar3, Ffar4, Fhip2b, Fmo5, Fndc5, Foxo1, Foxp2, Foxs1, Fto, G0s2, Galp, Gatm, Gcgr, Gdf15, Gdf3, Gfral, Ghsr, Gip, Gm16364, Gpat3, Gpr101, Gpr12, Gpr21,
Gpr26, Gpr45, Gpr50, Gpsm1, Gt(ROSA)26Sor, Gyg1, Hadh, Hdc, Hilpda, Hmga2, Hnf1a, Hnf4g, Hrh3, Hspa12a, Htr2c, Igf2bp2, Il18, Impact, Inpp5k, Inppl1, Ins2, Irs2, Irx3, Itprid2, Kcna3,
Kcnj11, Kdm3a, Khk, Klb, Kmt2d, Lclat1, Lcn2, Lcorl, Leap2, Lep, Lepr, Letmd1, Lgals12, Lipe, Lncenc1, Lnpep, Lrp3, Lrp6, Lrrc8c, Lta, Lyplal1, Maf1, Mapk13, Mapk8, Mark2,
Mark3, Mark4, Mboat4, Mc3r, Mc4r, Mchr1, Mfsd2a, Mir10b, Mir378a, Mmp19, Mogat2, Mpzl3, Mtm1, Nadk2, Ncoa3, Ncor1, Ncor2, Ndufa1, Negr1, Neu2, Nlrp3, Nmur2, Noct, Npbwr1, Npc1l1,
Npffr2, Npy1r, Npy2r, Npy5r, Npy6r, Nr1h4, Nr2c2, Nsun2, Nucks1, Oma1, Opn3, Or12d17, Or4m1, Osmr, Otp, Otud3, Pask, Pcsk1, Pde10a, Pik3c2g, Pitx3, Plaat1, Plaat3, Plin1, Plin2,
Plin3, Pnlip, Pnliprp1, Pnrc2, Pomc, Pon3, Pou4f3, Ppa1, Ppara, Ppard, Pparg, Ppargc1a, Ppp1r3c, Ppp1r3g, Prcp, Prdx5, Prkab1, Prkab2, Prkag2, Prkar2b, Prlh, Ptgs2, Ptpn1, Ptpn11, Rad18,
Ranbp2, Rapgef3, Rcan2, Rln3, Rmi1, Robo4, Rock2, Saa3, Samd4, Scd1, Scg3, Scn4a, Sdc3, Selenov, Serpina3c, Serpine1, Sertad2, Sgms2, Sik2, Sik3, Sim1, Sirt1, Sirt3, Slc13a5, Slc25a24,
Slc25a25, Slc27a5, Slc30a8, Slc38a10, Sln, Slurp1, Smad2, Smim20, Snap25, Socs2, Socs3, Sra1, Tafa1, Tbc1d1, Tbc1d4, Tchp, Tlr2, Tlr5, Tmem126b, Tmem18, Tnf, Traj18, Trim72, Trp53inp1, Trpc4ap,
Trpv1, Tyk2, Ubb, Ucp1, Vcp, Wdr13, Xaf1, Zbtb22, Zfp217
